Propanoate metabolism
Drosophila melanogaster, FlyEnrichr library KEGG 2019

Set type: genes taking part in a curated pathway

Genes (22):
Acat1, Acat2, ACC, AcCoAS, BckdhA, BckdhB, CG13334, CG15093, CG17896, CG6432, CG7430, Dbct, Echs1, Gabat, Hibch, Ldh, Mcad, Mtpalpha, Scsalpha1, Scsalpha2, ScsbetaA, ScsbetaG
